Disease: Pregnancy-Induced Hypertension
Species: Homo sapiens
Database: Rat Genome Database disease ontology annotations
Description: A condition in pregnant women with elevated systolic (>140 mm Hg) and diastolic (>90 mm Hg) blood pressure on at least two occasions 6 h apart. HYPERTENSION complicates 8-10% of all pregnancies, generally after 20 weeks of gestation. Gestational hypertension can be divided into several broad categories according to the complexity and associated symptoms, such as EDEMA; PROTEINURIA; SEIZURES; abnormalities in BLOOD COAGULATION and liver functions.
Identifier: DOID:9001650
Synonyms: gestational hypertension; PIH; Pregnancy Transient Hypertension
Parent terms: is a hypertension; is a Pregnancy Complications
Child terms with annotated genes: pre-eclampsia (177)
Evidence codes: EXP inferred from experiment; IAGP association of genotype and phenotype; IEP expression pattern; ISO sequence orthology

Genes annotated directly (12):
- ACE2 (angiotensin converting enzyme 2): ISO PMID:17977916
- KMT2E (lysine methyltransferase 2E (inactive)): IAGP from ClinVar PMID:25741868
- RBP4 (retinol binding protein 4): IEP PMID:19708176
- TNF (tumor necrosis factor): treatment, ISO PMID:18981324
- TFPI (tissue factor pathway inhibitor): ISO PMID:26104991
- AGT (angiotensinogen): ISO PMID:17977916
- GPX3 (glutathione peroxidase 3): IEP PMID:8244188
- NOS3 (nitric oxide synthase 3): EXP from CTD PMID:11745998
- HP (haptoglobin): EXP from CTD PMID:16597321
- EDN1 (endothelin 1): IAGP PMID:19730395
- HMOX1 (heme oxygenase 1): treatment, ISO PMID:21383306
- ACE (angiotensin I converting enzyme): ISO PMID:17977916

Shown not to apply (1):
- EDN1 : no association, IAGP PMID:11593097

Further genes annotated to more specific terms (167):
OGG1, CMKLR1, PDE5A, MIR25, F5, ERBB2, NSD1, ITGA4, EPAS1, FLT1, MIR193A, GPX1, TNFRSF1B, FASLG, SCNN1A, DNAH8, CD46, NR1H3, TIMP1, PEG10, COL4A2, INHBA, H19, MIR152, CORIN,
APEX1, MIR155, ICAM1, MIR518B, ISCU, FABP4, EPHX1, CALB1, BNIP3P1, LEP, KISS1, GC, ESR2, HNF1A, MIR204, EIF3D, TRPV6, PML, CYP24A1, SERPINF2, ROBO4, EDN2, MIR520A, ATP2B1, MIR216A,
MIR126, CD40LG, SLC12A2, PGF, GSN, ARID1A, STOX1, ENTPD1, PECAM1, LEPR, GATM, ATP2B3, NOTCH2, ADD1, CD40, ITPR1, HSD11B1, ASXL3, MMP2, CP, RYR3, EED, TLR4, CCN3, ERAP2,
PTGS1, CD274, IL1RN, DAB2IP, GATA2, MIR423, EBAG9, ALKBH5, HIF1A, ACVR2B, CHI3L1, ITPR2, EEF1A2, MIR148A, MIR668, MMP9, CREBBP, CYP2R1, COMT, GNAS, ARHGAP45, MIR335, CYP2J2, VDR, CEBPA,
RARRES2, ACVR1, PDCD1, ERAP1, MIR144, ATP2B4, MIR210, CUBN, CYP27B1, ATP2B2, REN, RYR1, S100G, SOS1, ALB, RYR2, MIR32, ENG, F2R, SERPINE1, GPX4, MIR650, IL6, PLAUR, AKR1C3,
F3, KCNN4, TBCK, TRPV5, HFE, ITGAM, LCN2, DDAH2, HLA-DQB1, ITPR3, F2, MIR15B, SLC2A1, UTS2, APELA, ANXA5, CDKN1C, MBD5, HLA-A, FAS, MIR296, PPARG, CLU, ASB4, EBI3,
PROC, GAMT, SERPINA1, LNPEP, CST3, CYP11B2, IDO1, TLR3, CCL5, VEGFA, MIR1233-1, C3, ADAMTS13, GSTP1, ROBO1, AHSP, PTPN2
